GO term: neural crest cell differentiation
Species: Xenopus laevis
Database: Gene Ontology annotations
Description: The process in which a relatively unspecialized cell acquires specialized features of a neural crest cell.
Identifier: GO:0014033
Parent terms: is a mesenchymal cell differentiation; is a stem cell differentiation
Child terms with annotated genes: neural crest cell development (28); neural crest cell fate commitment (20)
Aspect: biological process
Evidence codes: IDA direct assay; IMP mutant phenotype; ISS sequence or structural similarity

Genes annotated directly (7):
- zic1.S (Zic family zinc finger 1 S homeolog): acts upstream of or within, IMP PMID:9655809
- wnt3a.S (Wnt family member 3A S homeolog): acts upstream of or within, IDA PMID:11029007
- kmt2d.L (lysine methyltransferase 2D L homeolog): acts upstream of or within, IMP (part of neural crest cell migration) PMID:31813957 | involved in, IMP (part of neural crest cell migration) PMID:31813957
- stat3.2.L (signal transducer and activator of transcription 3, gene 2 L homeolog): acts upstream of or within, ISS
- stat3.L (signal transducer and activator of transcription 3 gene 1 L homeolog): acts upstream of or within, IMP PMID:18710660
- pwwp2a.S (PWWP domain containing 2A S homeolog): acts upstream of or within, IMP PMID:28645917
- fbxl17.L (F-box and leucine-rich repeat protein 17 L homeolog): acts upstream of or within, IMP PMID:30190310

Further genes annotated to more specific terms (42):
- adam11.L (ADAM metallopeptidase domain 11 L homeolog)
- btf3.S (basic transcription factor 3 S homeolog)
- elp3.L (elongator acetyltransferase complex subunit 3 L homeolog)
- fgf8.L (fibroblast growth factor 8 L homeolog)
- foxd1.L (forkhead box D1 L homeolog)
- foxd3.L (forkhead box D3 L homeolog)
- foxd3.S (forkhead box D3 S homeolog)
- fzd3.L (frizzled class receptor 3 L homeolog)
- gdnf.L (glial cell derived neurotrophic factor L homeolog)
- gja1.L (gap junction protein alpha 1 L homeolog)
- grem1.L (gremlin 1, DAN family BMP antagonist L homeolog)
- hic1.L (hypermethylated in cancer 1 L homeolog)
- irx1.L (iroquois homeobox 1 L homeolog)
- irx1.S (iroquois homeobox 1 S homeolog)
- kbtbd8.L (kelch repeat and BTB (POZ) domain containing 8 L homeolog)
- kbtbd8.S (kelch repeat and BTB (POZ) domain containing 8 S homeolog)
- klhl12.L (kelch like family member 12 L homeolog)
- limd1.L (LIM domains containing 1 L homeolog)
- meis1.S (Meis homeobox 1 S homeolog)
- pax3.L (paired box 3 L homeolog)
- pax3.S (paired box 3 S homeolog)
- pax7.L (paired box 7 L homeolog)
- pax7.S (paired box 7 S homeolog)
- pbx1.S (pre-B-cell leukemia homeobox 1 S homeolog)
- pef1.L (penta-EF-hand domain containing 1 L homeolog)
- phactr4.L (phosphatase and actin regulator 4 L homeolog)
- phactr4.S (phosphatase and actin regulator 4 S homeolog)
- pwwp2b.L (PWWP domain containing 2B L homeolog)
- pwwp2b.S (PWWP domain containing 2B S homeolog)
- sdc4.L (syndecan 4 L homeolog)
- snai1.S (snail family zinc finger 1 S homeolog)
- snai2.L (snail family transcriptional repressor 2 L homeolog)
- snai2.S (snail family transcriptional repressor 2 S homeolog)
- tes.L (testin LIM domain protein L homeolog)
- tshz1.L (teashirt zinc finger homeobox 1 L homeolog)
- wnt1.L (Wnt family member 1 L homeolog)
- wnt11.S (Wnt family member 11 S homeolog)
- wnt11b.L (wingless-type MMTV integration site family, member 11B L homeolog)
- wnt8a.L (Wnt family member 8A L homeolog)
- wtip.S (WT1 interacting protein S homeolog)
- zic2.L (Zic family member 2 L homeolog)
- zic2.S (Zic family member 2 S homeolog)
